Organism: Homo sapiens
Source: Enrichr library Orphanet Augmented 2021
Set type: genes associated with a disease
Resource: http://www.orphadata.org/

Genes (109):
ACAP1, ADA, ANTXRLP1, APOBEC3G, ARHGAP15, ARHGAP25, ARHGAP30, BIN2, C16orf54, CARD8, CASP8, CD226, CD244, CD28, CD3G, CD48, CD52, CD53, CD69, CD84, CD96, CEACAM21, CEP135, CERKL, CHD7,
CLEC2D, CLECL1, CNTRL, CRLF3, CXorf65, CYTIP, DCLRE1C, DOCK2, DOCK8, ELF1, EVI2B, GAB3, GBP5, GFI1, GIMAP2, GMFG, GPR174, GPR18, GPR65, GVINP1, IKZF1, IL12RB1, IL2RG, IL7R, IRAG2,
ITGA4, ITGAL, ITK, KLHL6, LAX1, LIG4, LPXN, LY9, MSL2, MYO1G, NCKAP1L, NLRC3, NPAT, P2RY10, P2RY8, PATL2, PIK3CG, PTPN22, PTPN7, PTPRC, PYHIN1, RAC2, RAG1, RAG2, RCSD1,
RESF1, RGS17P1, RHOH, RMRP, RNASEH2B, S1PR4, SAMSN1, SASH3, SH2D1A, SLA2, SLAMF1, SLAMF6, SMCHD1, SNX20, SPN, STAP1, STK17B, STK4, TAGAP, TASL, TMC8, TMEM131L, TNFAIP8, TRAF3IP3, TRAT1,
TRGV2, TRGV3, TRGV4, TTC24, TXK, UBASH3A, VAV1, ZNF101, ZNF267

Gene set: Omenn syndrome ORPHA:39041
